Structure: Pad15 neuroblast
Species: Drosophila melanogaster
Database: Alliance of Genome Resources curated wild-type expression
Description: Neuroblast 15 of the dorsal anterior protocerebrum.
Identifier: FBbt:00005856
Parent terms: is a dorsal anterior protocerebral neuroblast

Genes expressed here (1):
- tll (tailless): (embryonic stage 11, in situ reporter) PMID:12835380; (embryonic stage 10, in situ reporter) PMID:12835380
